DAXX (Homo sapiens): relations recorded in MSigDB transcription factor motif sets

DAXX has its expression controlled by E2F1; ESR1; GABPB1; MAZ; MYOG; TFDP1.